Myhre syndrome
Homo sapiens, Orphanet rare diseases and associated genes

A rare multiple congenital anomalies syndrome characterized by short stature, distinctive facial dysmorphism, brachydactyly, stiff and thick skin, muscular pseudohypertrophy, restricted joint mobility, hearing loss, and variable intellectual disability. Cardiovascular and respiratory involvement are common.

Identifier: ORPHA:2588
Parent terms: is a Acromelic dysplasia; is a Multiple congenital anomalies/dysmorphic syndrome-intellectual disability; is a Genetic multiple congenital anomalies/dysmorphic syndrome-intellectual disability

Associated genes (1):
- SMAD4 (SMAD family member 4): disease-causing germline mutation(s), PMID:22243968 PMID:22158539 PMID:24398790
